positive regulation of establishment of endothelial barrier (GO:1903142)
Mus musculus, miEAA, GO Annotations indirect mature

microRNAs (17):
- mmu-miR-124-5p
- mmu-miR-136-5p
- mmu-miR-181a-5p
- mmu-miR-223-3p
- mmu-miR-290a-5p
- mmu-miR-292a-5p
- mmu-miR-297a-5p
- mmu-miR-3093-3p
- mmu-miR-342-3p
- mmu-miR-362-5p
- mmu-miR-377-3p
- mmu-miR-466h-3p
- mmu-miR-466q
- mmu-miR-5126
- mmu-miR-541-5p
- mmu-miR-706
- mmu-miR-758-3p
